ClinVar Gene-Phenotype Associations
Organism: Homo sapiens
Source: Harmonizome
SNP-phenotype associations curated by ClinVar users from various sources

Congenital hyperammonemia, type I: CPS1
Peroxisome biogenesis disorder 7B: PEX26
Hereditary myopathy with early respiratory failure: TTN
Mitchell-Riley syndrome: RFX6
Alagille syndrome 2: NOTCH2
Corneal epithelial dystrophy: TGFBI
Bardet-Biedl syndrome 10: BBS10
Maturity-onset diabetes of the young, type 9: PAX4
3 Methylcrotonyl-CoA carboxylase 1 deficiency: MCCC1
Breast-ovarian cancer, familial 2: BRCA2
Deficiency of galactokinase: GALK1
Mitochondrial DNA depletion syndrome 12 (cardiomyopathic type): SLC25A4
Primary pulmonary hypertension 2: SMAD9
Deficiency of malonyl-CoA decarboxylase: MLYCD
Skin/hair/eye pigmentation, variation in, 8: IRF4
Molybdenum cofactor deficiency, complementation group C: GPHN
Symphalangism-brachydactyly syndrome: NOG
Platelet-type bleeding disorder 15: ACTN1
Hereditary acrodermatitis enteropathica: SLC39A4
Left ventricular noncompaction 10: MYBPC3
Ciliary dyskinesia, primary, 28: SPAG1
Angiopathy, hereditary, with nephropathy, aneurysms, and muscle cramps: COL4A1
Cutis laxa with severe pulmonary, gastrointestinal, and urinary abnormalities: LTBP4
Gorlin syndrome: PTCH1, PTCH2
Bruck syndrome 1: FKBP10
Hidrotic ectodermal dysplasia syndrome: GJB6
Rhizomelic chondrodysplasia punctata type 1: PEX7
Distal arthrogryposis type 2B: MYH3
Pretibial epidermolysis bullosa: COL7A1
  A type of blistering that affects the skin of the tibial region. (Human Phenotype Ontology, HP_0012221)
Rigidity and multifocal seizure syndrome, lethal neonatal: BRAT1
